Organism: Homo sapiens
Source: Harmonizome dataset DisGeNET Gene-Disease Associations
Set type: disease
Association: gene-disease associations curated from genetic association studies
Measurement: genetic association by data aggregation from genome-wide association and other genetic association studies

Genes (8):
ACTA2, EXOSC3, F5, MTHFR, OLIG1, PC, PROC, S100A10

Set: Neonatal Stroke
Link: https://www.disgenet.org/browser/0/1/0/C1299567
